COPG2 (Homo sapiens): relations recorded in curated interaction databases

COPG2 interacts with AGR2 (BioGRID) [PMID 30575818]; ANO7 (BioGRID) [PMID 32176628]; APMAP (BioGRID) [PMID 35271311]; ARCN1 (BioGRID/HPRD) [PMID 8940050, 12388752, 14729954, 35271311]; ARF3 (BioGRID) [PMID 35844135]; ARF4 (BioGRID) [PMID 35844135]; ARF5 (BioGRID) [PMID 35844135]; ARF6 (BioGRID) [PMID 35844135]; ARFGAP1 (BioGRID) [PMID 35271311]; ARHGAP24 (BioGRID) [PMID 36168627]; ARL1 (HPRD) [PMID 10318838]; ARL6IP5 (BioGRID) [PMID 35271311]; ATL2 (BioGRID) [PMID 35271311]; ATL3 (BioGRID) [PMID 35271311]; ATP1B2 (BioGRID) [PMID 26186194]; ATP5F1C (BioGRID) [PMID 33961781]; AXL (BioGRID) [PMID 35022314]; BAP1 (BioGRID) [PMID 34591877, 35446349]; BCAP31 (BioGRID) [PMID 35271311]; BCL2L14 (IntAct/BioGRID) [PMID 30833792]; BET1L (HPRD) [PMID 12388752]; BTF3 (BioGRID) [PMID 33644029]; C3orf52 (BioGRID) [PMID 33961781]; C9orf78 (BioGRID) [PMID 35241646]; CANX (IntAct/BioGRID) [PMID 29568061, 35271311].
COPG2 interacts with CCNF (BioGRID) [PMID 36114006]; CD3E (BioGRID) [PMID 33961781]; CD74 (IntAct/BioGRID) [PMID 26186194, 28514442, 30833792, 33961781]; CDC5L (IntAct/BioGRID) [PMID 20467437]; CDH1 (BioGRID) [PMID 25468996]; CFTR (IntAct/BioGRID) [PMID 26618866, 36012204]; CHMP4B (BioGRID) [PMID 31586073]; COPA (BioGRID/HPRD) [PMID 12388752, 14729954, 22939629, 35271311, 35831314]; COPB1 (BioGRID/HPRD) [PMID 11056392, 11409905, 12388752, 14729954, 22939629, 35271311]; COPB2 (BioGRID/HPRD) [PMID 12388752, 14729954, 22939629, 35271311, 35831314]; COPE (BioGRID/HPRD) [PMID 10921873, 12388752, 22939629, 26344197, 27684187, 33961781 and 1 more]; COPG1 (IntAct/BioGRID/HPRD) [PMID 11056392, 12388752, 22939629, 28514442, 33961781]; COPS5 (BioGRID) [PMID 31950832]; COPZ1 (BioGRID/HPRD) [PMID 11056392, 22939629, 26344197, 33961781, 35271311, 35831314]; COPZ2 (HPRD) [PMID 11056392]; CTDP1 (IntAct/BioGRID) [PMID 31240132]; CTSV (BioGRID) [PMID 35271311]; CUL3 (BioGRID) [PMID 35563538]; CYS1 (BioGRID) [PMID 33961781]; DCAF15 (BioGRID) [PMID 31452512]; DDRGK1 (BioGRID) [PMID 32807901]; DRD1 (BioGRID/HPRD) [PMID 11893085]; EBAG9 (BioGRID) [PMID 34079125]; ECT2 (BioGRID) [PMID 22990118, 31586073]; ELAVL1 (BioGRID) [PMID 19322201].
COPG2 interacts with ELOVL5 (BioGRID) [PMID 34079125]; EMD (BioGRID) [PMID 34079125]; EPHA8 (IntAct/BioGRID) [PMID 35384245]; ERGIC2 (BioGRID) [PMID 34079125]; ESR1 (IntAct/BioGRID) [PMID 25604459, 31527615]; ESR2 (IntAct/BioGRID) [PMID 21182203, 25604459, 29509190]; EZH2 (BioGRID) [PMID 36517590]; FBXO32 (BioGRID) [PMID 33462405]; FBXO6 (BioGRID) [PMID 22268729]; FLT4 (IntAct/BioGRID) [PMID 35384245]; FZR1 (BioGRID) [PMID 33306668]; GABRA1 (BioGRID) [PMID 36030824]; GBF1 (BioGRID) [PMID 31519766]; GJA1 (BioGRID) [PMID 34079125]; GOLPH3 (BioGRID) [PMID 34473204]; GOLPH3L (BioGRID) [PMID 34473204]; GRAMD4 (BioGRID) [PMID 34841685]; HDAC1 (BioGRID) [PMID 34709266]; HERC2 (BioGRID) [PMID 25476789]; HES4 (IntAct/BioGRID) [PMID 20195357]; HEXIM1 (BioGRID) [PMID 29845934]; HTR6 (BioGRID) [PMID 23027611]; HULC (BioGRID) [PMID 32572027]; ILVBL (BioGRID) [PMID 35271311]; KCNJ10 (BioGRID) [PMID 33961781].
COPG2 interacts with KDM1A (BioGRID) [PMID 34709266]; KIF23 (BioGRID) [PMID 31586073]; LMBR1L (BioGRID) [PMID 31073040]; LOXL2 (BioGRID) [PMID 31409639]; LRRK2 (IntAct) [PMID 24725412, 31046837]; MAGED1 (IntAct/BioGRID) [PMID 17353931]; MAPT (IntAct) [PMID 35063084]; MCFD2 (BioGRID) [PMID 35271311]; MCM2 (BioGRID) [PMID 25963833]; MOB3C (BioGRID) [PMID 37536630]; MYC (IntAct/BioGRID) [PMID 17314511]; NAA40 (BioGRID) [PMID 33916271]; NDN (IntAct/BioGRID) [PMID 32529326]; NDUFB8 (BioGRID) [PMID 22939629]; NEK6 (IntAct) [PMID 17353931]; NOLC1 (BioGRID) [PMID 35271311]; NR2C2 (BioGRID) [PMID 30463901]; NTRK1 (BioGRID) [PMID 25921289]; NUDCD1 (IntAct/BioGRID) [PMID 25036637, 29021621, 35271311]; P2RY6 (IntAct/BioGRID) [PMID 30833792]; PHLDA3 (IntAct) [PMID 17353931]; PHLPP1 (BioGRID) [PMID 33397691]; PLEKHA4 (BioGRID) [PMID 31091453]; PMS2 (BioGRID) [PMID 17148452]; POMK (IntAct/BioGRID) [PMID 32707033].
COPG2 interacts with PPM1G (BioGRID) [PMID 35271311]; PSKH2 (IntAct/BioGRID) [PMID 32707033]; PTGES3 (HPRD) [PMID 11056392]; PTPRD (IntAct/BioGRID) [PMID 27880917]; RCN1 (BioGRID) [PMID 35271311]; RCOR1 (BioGRID) [PMID 34709266]; RDH11 (BioGRID) [PMID 35271311]; RHBDD1 (BioGRID) [PMID 31177093, 36857408]; RHBDF2 (BioGRID) [PMID 31177093]; RPP40 (BioGRID) [PMID 35271311]; RTN3 (BioGRID) [PMID 35271311]; SAR1A (BioGRID) [PMID 35271311]; SCYL1 (BioGRID) [PMID 35831314]; SCYL3 (IntAct/BioGRID) [PMID 32707033, 35271311]; SEC61B (BioGRID) [PMID 32788342, 33961781]; SEC62 (BioGRID) [PMID 33961781]; SENP3 (BioGRID) [PMID 26511642]; SHMT2 (BioGRID) [PMID 22658674]; SIRT7 (BioGRID) [PMID 22586326]; SLC15A3 (IntAct/BioGRID) [PMID 30833792]; SLC16A11 (IntAct) [PMID 28666119]; SNAI1 (BioGRID) [PMID 29331416]; SNW1 (IntAct/BioGRID) [PMID 20467437]; SPRTN (BioGRID) [PMID 33567341]; SPTLC1 (BioGRID) [PMID 35271311].
COPG2 interacts with SSR1 (BioGRID) [PMID 34079125]; STAU1 (BioGRID) [PMID 23125841]; STIP1 (BioGRID) [PMID 33239621]; TAPBP (HPRD) [PMID 11884415]; TES (BioGRID) [PMID 28378594]; TGOLN2 (IntAct/BioGRID) [PMID 29568061]; TIPARP (BioGRID) [PMID 35439318]; TMED10 (BioGRID) [PMID 11056392]; TMEM41B (BioGRID) [PMID 30352685]; TRIM28 (BioGRID) [PMID 29955894]; TRIM67 (BioGRID) [PMID 36215168]; TYROBP (BioGRID) [PMID 33961781]; UBE2R2 (BioGRID) [PMID 35271311]; UBQLN2 (BioGRID) [PMID 30442662]; UNC93B1 (IntAct/BioGRID) [PMID 30833792]; VIRMA (BioGRID) [PMID 29507755]; XPO1 (BioGRID) [PMID 26673895]; ZFPL1 (BioGRID) [PMID 34079125]; ZNF598 (BioGRID) [PMID 28685749]; ZRANB1 (BioGRID) [PMID 35944360].
COPG2 is in a complex with ARCN1 (IntAct) [PMID 14681455, 14729954, 17360540, 33378371]; COPA (IntAct) [PMID 14681455, 14729954, 17360540, 33378371]; COPB1 (IntAct) [PMID 14681455, 14729954, 17360540, 33378371]; COPB2 (IntAct) [PMID 14681455, 14729954, 17360540, 33378371]; COPE (IntAct) [PMID 14681455, 14729954, 17360540, 33378371]; COPZ1 (IntAct) [PMID 14681455, 14729954, 17360540, 33378371].